Gene set: GOBP_BIOLOGICAL_PROCESS_INVOLVED_IN_INTERACTION_WITH_SYMBIONT
Species: Homo sapiens
Database: MSigDB 2026.2.Hs, GO biological process
Description: biological process involved in interaction with symbiont
Exact source: GO:0051702

Members (5):
- DDB1 (damage specific DNA binding protein 1)
- CYSRT1 (cysteine rich tail 1)
- PLG (plasminogen)
- FN1 (fibronectin 1)
- HSPD1 (heat shock protein family D (Hsp60) member 1)
